Organism: Caenorhabditis elegans
Source: Alliance of Genome Resources disease annotations
Evidence codes: IEA electronic annotation

Associated genes (2):
- fshr-1 (G-protein coupled receptors family 1 profile domain-containing protein): implicated via orthology, IEA based on FSHR (Hsa)
- npp-5 (Nuclear pore complex protein 5): implicated via orthology, IEA based on Nup107 (Dme)

Further genes annotated to more specific terms (3):
- mrps-22 (Mitochondrial Ribosomal Protein, Small)
- sox-4 (Sex-determining region Y protein)
- sws-1 (SWIM-type domain-containing protein)

Disease: 46 XX gonadal dysgenesis
A gonadal dysgenesis that is characterized by the lack of functional ovaries to induce puberty in an otherwise 46,XX female.
Identifier: DOID:14450
Synonyms: Gonadal Dysgenesis, XX Type; Ovarian Dysgenesis; Pure Gonadal Dysgenesis, 46,XX; XXGD; XX Gonadal Dysgenesis
Parent terms: is a gonadal dysgenesis; is a 46, XX Disorders of Sex Development; is a Primary Ovarian Failure
Child terms with annotated genes: ovarian dysgenesis 10 (1); ovarian dysgenesis 1 (1); ovarian dysgenesis 6 (1); ovarian dysgenesis 7 (1); 46,XX sex reversal 1 (1)
